Disease: combined oxidative phosphorylation deficiency 1
Species: Xenopus tropicalis
Database: Alliance of Genome Resources disease annotations
Description: A combined oxidative phosphorylation deficiency that has material basis in homozygous or compound heterozygous mutation in the GFM1 gene on chromosome 3q25.32.
Identifier: DOID:0111474
Synonyms: COXPD1; early fatal progressive hepatoencephalopathy; GFM1-RELATED CONDITION; hepatoencephalopathy due to combined oxidative phosphorylation defect type 1; hepatoencephalopathy due to COXPD1
Parent terms: is a autosomal recessive disease; is a combined oxidative phosphorylation deficiency; is a hepatic encephalopathy
Evidence codes: IEA electronic annotation

Associated genes (1):
- gfm1 (G elongation factor, mitochondrial 1): implicated via orthology, IEA based on GFM1 (Hsa), Gfm1 (Mmu)
